Kinase: BMX (BMX non-receptor tyrosine kinase)
Species: Homo sapiens
Database: KEA3, STRING library
Content: functional partners from STRING

Associated proteins (938):
A1BG-AS1, ABI1, ABI2, ABI3, ACE, ACE2, ACP1, ACTB, ADAMTS6, ADGRG4, AFAP1, AGRN, AIF1, AKT1, ALAS2, ALB, ALG1, ALG11, ALG1L1P, ALG1L2, ALG2, AMH, ANGPT1, ANKHD1, ANKK1,
ANKRD17, ANKRD54, ANO10, APC, APC2, AR, ARF1, ARF3, ARF4, ARF5, ARF6, ARHGAP12, ARHGAP6, ARHGDIA, ARIH2, ARL1, ARL10, ARL11, ARL13B, ARL14, ARL15, ARL16, ARL17A, ARL17B, ARL3,
ARL4A, ARL4C, ARL4D, ARL5A, ARL5B, ARL5C, ARL6, ARL8A, ARL8B, ARL9, ARV1, ASB11, ASB9, ATAD2B, ATP7A, ATXN2, ATXN2L, AXIN1, AXIN2, AZI2, BCAR1, BCL2L1, BDNF, BIRC2, BIRC6,
BLNK, BMP10, BMP15, BMP2, BMP3, BMP4, BMP5, BMP6, BMP7, BMP8A, BMP8B, BOLA2, BOLA2B, BPTF, BRD2, BRWD3, BTK, BUB1B-PAK6, CA4, CALB1, CALB2, CASK, CASKIN2, CASP3, CAV1,
CBL, CBLB, CBLC, CC2D1B, CCDC32, CCND1, CCR5, CD180, CD28, CD4, CD40, CD40LG, CD44, CD80, CD86, CD8A, CDC34, CDC42, CDH5, CDK12, CDK3, CDKL2, CDNF, CEACAM20, CENPE,
CERS1, CETN2, CFL1, CFL2, CHEK1, CHKA, CHKB, CISH, CLIC1, CLIC2, CLIC3, CLIC4, CLIC5, CLIC6, CLIP4, CLK3, CLNK, CMKLR2, CMTM4, CNKSR2, CNNM1, COLGALT2, COPS8, COQ10B, CPLANE2,
CRK, CRKL, CSF2RB, CSNK1G3, CSNK2A2, CSNK2B, CTLA4, CTNNB1, CTSG, CTTN, CUL4B, CXCR4, CYTIP, DAAM1, DAAM2, DAB2IP, DBNL, DERA, DERL1, DERL2, DERL3, DGKG, DIAPH2, DIPK1A, DIRAS1,
DIRAS2, DIRAS3, DLG1, DLG2, DLG3, DLG4, DLG5, DLL1, DMC1, DMD, DNAJC27, DNAJC6, DOCK1, DOK1, DOK2, DOK3, DOK4, DOK5, DOK6, DOK7, DSTN, DVL1, DVL2, DVL3, DYRK1A,
ECSCR, EFNA1, EFNA2, EFNA3, EFNA4, EFNA5, EFNB1, EFNB2, EFNB3, EGF, EGFLAM, EGFR, ELANE, ELP1, ENO1, ENO2, ENO3, ENO4, EP300, EPO, EPS8L1, ERAS, ERBB2, ERBB3, ERBB4,
ERLEC1, ESR1, ETNK1, ETNK2, EYS, EZH2, FAM174C, FES, FHDC1, FKBP10, FKBP11, FKBP14, FKBP15, FKBP1A, FKBP1B, FKBP1C, FKBP2, FKBP3, FKBP4, FKBP5, FKBP6, FKBP7, FKBP8, FKBP9, FLT3,
FMN1, FMN2, FMNL1, FN1, FPR1, FRAT1, FRAT2, FRMPD2, FRS2, FRS3, FRY, FYN, GAK, GALNT13, GAPDH, GAS7, GATA1, GATA2, GATA3, GCM2, GDF1, GDF10, GDF11, GDF15, GDF2,
GDF3, GDF5, GDF6, GDF7, GDF9, GEM, GLRA1, GNA14, GNG10, GOPC, GPN2, GPR39, GRAP, GRAP2, GRAPL, GRB2, GRID2IP, GRIP1, GRIP2, GRK1, GRK2, GRK3, GRP, GSR, GTF2I,
GYS1, GYS2, HACE1, HAND1, HCLS1, HELZ2, HGS, HIPK3, HMCN2, HRAS, HS3ST3A1, HSP90AA1, HSP90AB1, HSP90B1, HSPBP1, HSPG2, HUNK, IBTK, IFNG, IFT74, IGDCC3, IGF1, IGF2, IGHV3-11, IGHV3-15,
IGHV3-43D, IGHV4-38-2, IGLL5, IKBKG, IL10, IL12RB1, IL16, IL18RAP, IL2, IL2RB, IL3, IL6, ILKAP, INF2, INHA, INHBA, INHBB, INHBC, INHBE, INPP5B, INPP5D, INPP5E, INPP5F, INPP5J, INPP5K,
INPPL1, INS, INS-IGF2, IRS1, IRS2, IRS4, ITGB1BP1, ITK, ITPKA, ITPKB, ITPKC, ITSN1, ITSN2, JAK1, JAK2, JAK3, JUN, JUP, KALRN, KCNRG, KDM6A, KDM6B, KDR, KIAA1614, KIF11,
KIF16B, KIF20A, KIF20B, KIT, KIZ, KRABD4, KRAS, LCK, LCP2, LEF1, LEFTY1, LEFTY2, LNX1, LNX2, LONRF2, LRCH4, LRGUK, LRIT1, LRIT3, LRPAP1, LRRC18, LRRC70, LRRK2, LRRN1, LY86,
LYVE1, MAGI3, MAP2K1, MAP2K2, MAP2K5, MAP2K7, MAP3K15, MAP3K3, MAP3K5, MAP3K6, MAPK1, MAPK11, MAPK12, MAPK13, MAPK14, MAPK15, MAPK3, MAPK4, MAPK6, MAPK7, MAPK8, MAPK8IP1, MAPK9, MARK1, MCEMP1,
MCF2, MCL1, MED29, MELK, MEMO1, MGAM, MIB1, MIB2, MMRN1, MOSPD1, MOSPD2, MPDZ, MPP3, MRAS, MRPL16, MSL3, MSTN, MTMR2, MTOR, MYC, MYD88, MYL4, MYSM1, NAP1L2, NCK1,
NCK2, NEDD9, NFKBIA, NFKBIB, NGF, NHERF1, NHERF2, NHERF4, NIM1K, NLN, NME8, NODAL, NOTCH1, NRAS, NTF3, NTF4, NTS, NUMB, NUMBL, NYX, OCRL, ODC1, ORM1, OS9, PAFAH1B2,
PAG1, PAK1, PAK2, PAK3, PAK4, PAK5, PAPLN, PARD3, PARD3B, PARD6A, PARD6B, PARD6G, PASK, PATJ, PBK, PCDHGA9, PDCD2L, PDE1C, PDGFRB, PDK3, PDK4, PDLIM4, PDLIM7, PDP1, PDP2,
PDPK1, PDZD11, PDZD2, PDZD7, PDZK1, PECAM1, PFKFB4, PHLPP1, PHLPP2, PI3, PI4KB, PIDD1, PIGA, PIGP, PIK3CA, PIK3CG, PIM1, PIM2, PIM3, PIP4K2A, PIP4K2B, PKLR, PKM, PLA2G4A, PLCB1,
PLCB2, PLCB3, PLCB4, PLCD1, PLCD3, PLCD4, PLCE1, PLCG1, PLCG2, PLCH1, PLCH2, PLCL1, PLCL2, PLCZ1, PLD1, PLD2, PLEK, PP2D1, PPEF1, PPEF2, PPM1A, PPM1B, PPM1D, PPM1E, PPM1F,
PPM1G, PPM1K, PPM1L, PPM1N, PPP1CA, PPP1CB, PPP1CC, PPP2CA, PPP2CB, PPP2R5A, PPP2R5B, PPP2R5C, PPP2R5D, PPP2R5E, PPP3CA, PPP3CB, PPP3CC, PPP4C, PPP5C, PPP5D1P, PPP6C, PPTC7, PRAMEF19, PRDM1, PREX2,
PRKAA1, PRKAA2, PRKCE, PRKDC, PRKG1, PRKG2, PROM1, PSKH1, PSMD10, PSME3IP1, PTEN, PTK2, PTK2B, PTPN1, PTPN11, PTPN12, PTPN13, PTPN14, PTPN18, PTPN2, PTPN20, PTPN21, PTPN22, PTPN23, PTPN3,
PTPN4, PTPN5, PTPN6, PTPN7, PTPN9, PTPRA, PTPRB, PTPRC, PTPRD, PTPRE, PTPRF, PTPRG, PTPRH, PTPRJ, PTPRK, PTPRM, PTPRN, PTPRN2, PTPRO, PTPRQ, PTPRR, PTPRS, PTPRT, PTPRU, PTPRZ1,
PXN, QNG1, RAB11A, RAB11B, RAB12, RAB14, RAB25, RAB2A, RAB2B, RAB39A, RAB39B, RAB42, RAB4A, RAB4B, RAB9A, RAB9B, RABGEF1, RABL2A, RABL2B, RAC1, RAC2, RAC3, RAD51, RAD51B, RAD51C,
RAD51D, RALA, RALB, RAP1A, RAP1B, RAP2A, RAP2B, RAP2C, RAPGEF1, RASD1, RASD2, RASGRF1, RASGRF2, RASGRP1, RASGRP3, RASL10A, RASL10B, RASL11A, RASL11B, RASL12, RDX, REM1, REM2, REN, REPS2,
RERG, RERGL, RESP18, RGS1, RGS10, RGS11, RGS12, RGS13, RGS14, RGS16, RGS17, RGS18, RGS19, RGS2, RGS20, RGS21, RGS3, RGS4, RGS5, RGS6, RGS7, RGS8, RGS9, RHBDF2, RHBDL3,
RHEB, RHEBL1, RHOA, RHOB, RHOBTB1, RHOBTB2, RHOBTB3, RHOC, RHOD, RHOF, RHOG, RHOH, RHOJ, RHOQ, RHOT1, RHOT2, RHOU, RHOV, RIT1, RIT2, RND1, RND2, RND3, RNF149, ROCK1,
RPGR, RPL10, RPL10L, RPS6KA3, RPS6KB1, RPS6KC1, RRAD, RRAS, RRAS2, RUFY1, RUFY2, RUFY4, SAMD5, SAMSN1, SASH1, SASH3, SCN3A, SCN8A, SDCBP, SEC61B, SELP, SFN, SGK1, SGK2, SGK3,
SH2B3, SH2D1A, SH2D1B, SH2D2A, SH3BP5, SH3KBP1, SH3PXD2A, SH3PXD2B, SH3YL1, SHANK1, SHANK2, SHC1, SHC2, SHC3, SHC4, SHROOM2, SIGLEC5, SIL1, SKP1, SLC11A1, SLC11A2, SLC26A6, SLC2A9, SLC33A1, SLC40A1,
SLC45A2, SLC67A1, SMAGP, SMARCA2, SMARCA4, SNX33, SNX9, SOCS1, SOCS3, SPPL2C, SRC, STAB1, STAG2, STAM, STAM2, STAP1, STAT1, STAT3, STAT4, STAT5A, STAT5B, STAT6, STEAP4, STK11, STK40,
STMN1, STMN3, SUCLG2, SYCN, SYK, SYNJ1, SYNJ2, SYNJ2BP, TAB1, TAF7, TAF7L, TAMALIN, TANC2, TBKBP1, TBX19, TBX21, TCF7, TCN1, TEC, TEK, TEN1-CDK3, TENM1, TENT5D, TGFB1, TGFB1I1,
TGFB2, TGFB3, THOP1, TIAM2, TKT, TLR1, TLR10, TLR2, TLR3, TLR4, TLR5, TLR6, TLR7, TLR8, TLR9, TMC4, TMEM151A, TNF, TNFRSF11A, TNFRSF1A, TNFRSF1B, TNFSF11, TNK1, TNK2, TNNI2,
TNS1, TP53, TP53RK, TPD52L3, TRAF1, TRAF6, TRAF7, TRAP1, TRIB1, TRIB2, TRIB3, TRIM23, TRIO, TSKU, TSSK1B, TSSK2, TSSK3, TSSK4, TSSK6, TTBK1, TTBK2, TUT7, TYK2, UAP1, UAP1L1,
UBE2A, UBE2B, UBE2C, UBE2D1, UBE2D2, UBE2D3, UBE2D4, UBE2E1, UBE2E2, UBE2E3, UBE2G1, UBE2I, UBE2J1, UBE2K, UBE2L3, UBE2L6, UBE2N, UBE2O, UBE2R2, UBE2S, UBE2T, UBE2U, UBE2W, UBE2Z, UGDH,
UGP2, USH1C, USH1G, USP24, USP32, VAV1, VAV2, VAV3, VEGFA, VPREB1, VPS35, VWF, WAS, WASL, WDR45B, WDR64, WHRN, XIAP, XRCC3, YES1, YWHAB, YWHAE, YWHAG, YWHAH, YWHAQ,
YWHAZ, ZAP70, ZBTB11, ZCCHC13, ZCCHC7, ZCCHC9, ZFX, ZFYVE1, ZFYVE19, ZNF275, ZNF618, ZNF622, ZSCAN26
